cellular response to potassium ion starvation
Rattus norvegicus, Gene Ontology annotations

Any process that results in a change in state or activity of a cell (in terms of movement, secretion, enzyme production, gene expression, etc.) as a result of deprivation of potassium ions.

Identifier: GO:0051365
Synonyms: cellular response to K+ ion deprivation; cellular response to K+ ion starvation; cellular response to potassium ion deprivation; cellular response to potassium starvation
Parent terms: is a cellular response to starvation
Aspect: biological process
Evidence codes: IEP expression pattern; IMP mutant phenotype; ISO sequence orthology

Genes annotated directly (5):
- Cyp11b2 (cytochrome P450, family 11, subfamily b, polypeptide 2): involved in, IEP PMID:20685870
- Hrk (harakiri, BCL2 interacting protein): involved in, IMP PMID:17428807
- Jun (Jun proto-oncogene, AP-1 transcription factor subunit): involved in, IMP PMID:17428807
- Pck1 (phosphoenolpyruvate carboxykinase 1): acts upstream of or within, ISO
- Slc38a3 (solute carrier family 38, member 3): acts upstream of or within, ISO
